Organism: Drosophila melanogaster
Source: Alliance of Genome Resources disease annotations
Evidence codes: IEA electronic annotation

Associated genes (1):
- tkv (thickveins): implicated via orthology, IEA based on BMPR1A (Hsa)

Disease: hereditary mixed polyposis syndrome 2
A hereditary mixed polyposis syndrome that has material basis in heterozygous mutation in the BMPR1A gene on chromosome 10q23.2.
Identifier: DOID:0111686
Synonyms: HMPS2
Parent terms: is a autosomal dominant disease; is a hereditary mixed polyposis syndrome
